Organism: Canis lupus familiaris
Source: Gene Ontology annotations
Aspect: molecular function
Evidence codes: IEA electronic annotation

Genes annotated directly (1):
- ETF1: enables, IEA

Further genes annotated to more specific terms (6):
- MTRF1L
- MTRF1
- GSPT2 (G1 to S phase transition 2)
- MTRFR
- MRPL58 (mitochondrial ribosomal protein L58)
- GSPT1 (G1 to S phase transition 1)

GO term: translation termination factor activity
Functions in the termination of translation.
Identifier: GO:0008079
Parent terms: is a translation factor activity
Child terms with annotated genes: translation release factor activity (7)
